Relations of Homo sapiens PRPS2 in curated interaction databases, through Pathway Commons

PRPS2 interacts with ABI1 (IntAct/BioGRID) [PMID 31980649]; ACSS2 (BioGRID) [PMID 33961781]; ADNP2 (BioGRID) [PMID 33961781]; AFG2B (BioGRID) [PMID 33961781]; AGBL5 (BioGRID) [PMID 33961781]; AKR7A3 (BioGRID) [PMID 33961781]; ALG13 (BioGRID) [PMID 33961781]; AMPD2 (BioGRID) [PMID 33961781]; ARHGEF37 (BioGRID) [PMID 33961781]; ARHGEF5 (BioGRID) [PMID 33961781]; ARMC9 (BioGRID) [PMID 22863883]; ASXL1 (BioGRID) [PMID 33961781]; BAG3 (BioGRID) [PMID 23824909]; BAP1 (BioGRID) [PMID 33961781, 35446349]; BBS1 (BioGRID) [PMID 33961781]; BCAR1 (BioGRID) [PMID 33001583]; BCL10 (BioGRID) [PMID 33961781]; BMX (IntAct/BioGRID) [PMID 31980649]; BRIP1 (BioGRID) [PMID 33961781]; BRMS1 (BioGRID) [PMID 33961781]; CABLES1 (BioGRID) [PMID 33961781]; CAMSAP3 (BioGRID) [PMID 33961781]; CAPZB (BioGRID) [PMID 35271311]; CARTPT (BioGRID) [PMID 33961781]; CAV1 (IntAct/BioGRID) [PMID 31980649].
PRPS2 interacts with CAV2 (IntAct/BioGRID) [PMID 31980649]; CBY1 (IntAct/BioGRID) [PMID 27173435]; CCDC120 (BioGRID) [PMID 33961781]; CCDC85C (BioGRID) [PMID 33961781]; CDC42 (IntAct/BioGRID) [PMID 31980649]; CDC42BPA (BioGRID) [PMID 33961781]; CDK5RAP2 (BioGRID) [PMID 33961781]; CEP112 (BioGRID) [PMID 33961781]; CEP95 (BioGRID) [PMID 33961781]; CFAP410 (BioGRID) [PMID 33961781]; CHAMP1 (BioGRID) [PMID 33961781]; CIAO2A (BioGRID) [PMID 23891004]; CRACD (BioGRID) [PMID 33961781]; CRBN (BioGRID) [PMID 26990986]; CSAG2 (IntAct) [PMID 32761762]; CSAG3 (IntAct) [PMID 32761762]; CWF19L1 (BioGRID) [PMID 33961781]; CYTH1 (BioGRID) [PMID 33961781]; DDX11 (BioGRID) [PMID 33961781]; DIP2A (BioGRID) [PMID 33961781]; DIP2B (BioGRID) [PMID 33961781]; DMWD (BioGRID) [PMID 33961781]; DOK2 (IntAct/BioGRID) [PMID 31980649]; DPH1 (BioGRID) [PMID 33961781]; DSTYK (BioGRID) [PMID 33961781].
PRPS2 interacts with EFTUD2 (BioGRID) [PMID 28515276]; EIF2A (BioGRID) [PMID 33961781]; EIF2AK4 (BioGRID) [PMID 33961781]; EIF2D (BioGRID) [PMID 33961781]; ELAVL1 (BioGRID) [PMID 19322201]; ELF2 (BioGRID) [PMID 33961781]; ELK4 (IntAct/BioGRID) [PMID 31980649]; ELP3 (BioGRID) [PMID 33961781]; EMC4 (BioGRID) [PMID 27342126]; EML1 (BioGRID) [PMID 33961781]; EML4 (BioGRID) [PMID 33961781]; EMSY (BioGRID) [PMID 33961781]; EPC2 (BioGRID) [PMID 33961781]; EPHA7 (BioGRID) [PMID 35831314]; FAM120A (BioGRID) [PMID 33961781]; FAM216A (BioGRID) [PMID 33961781]; FAM83D (BioGRID) [PMID 33961781]; FBXO10 (BioGRID) [PMID 33961781]; FGR (IntAct/BioGRID) [PMID 31980649]; FN1 (IntAct/BioGRID) [PMID 19738201]; FOXM1 (BioGRID) [PMID 33961781]; FYN (IntAct/BioGRID) [PMID 31980649]; GAB2 (IntAct/BioGRID) [PMID 31980649]; GATAD2A (BioGRID) [PMID 33961781]; GFPT1 (BioGRID) [PMID 24981860].
PRPS2 interacts with GMIP (BioGRID) [PMID 33961781]; GOLGA2 (BioGRID) [PMID 33961781]; GRN (IntAct) [PMID 32814053]; GTF2F1 (BioGRID) [PMID 33961781]; GTF2F2 (BioGRID) [PMID 33961781]; GTF2I (BioGRID) [PMID 22863883]; GTF3C2 (BioGRID) [PMID 33961781]; GTF3C5 (BioGRID) [PMID 33961781]; HAUS5 (BioGRID) [PMID 33961781]; HBS1L (BioGRID) [PMID 33961781]; HCK (IntAct/BioGRID) [PMID 31980649]; HDAC6 (BioGRID) [PMID 35676659]; HLA-DQB2 (IntAct/BioGRID) [PMID 28514442]; HROB (BioGRID) [PMID 33961781]; HSF1 (BioGRID) [PMID 36339263]; HSPB1 (IntAct) [PMID 32814053]; ICE2 (BioGRID) [PMID 33961781]; IFIT1 (BioGRID) [PMID 33961781]; INAVA (BioGRID) [PMID 33961781]; INPP5A (IntAct/BioGRID) [PMID 28514442]; IRF6 (BioGRID) [PMID 33961781]; KAT14 (BioGRID) [PMID 33961781]; KIF14 (BioGRID) [PMID 31586073]; KIF1A (BioGRID) [PMID 33961781]; KIF1B (IntAct) [PMID 32814053].
PRPS2 interacts with KIF23 (BioGRID) [PMID 31586073]; KIF5B (BioGRID) [PMID 33961781]; KIZ (BioGRID) [PMID 33961781]; KLC1 (BioGRID) [PMID 33961781]; KLC2 (BioGRID) [PMID 33961781]; KLC4 (BioGRID) [PMID 33961781]; LIN54 (BioGRID) [PMID 33961781]; LIN9 (BioGRID) [PMID 33961781]; LRIF1 (BioGRID) [PMID 33961781]; LRRK2 (IntAct) [PMID 31046837]; MAPK7 (IntAct/BioGRID) [PMID 31980649]; MAX (BIND) [PMID 12808131]; MGA (BioGRID) [PMID 33961781]; MIS18BP1 (BioGRID) [PMID 33961781]; MPP1 (BioGRID) [PMID 33961781]; MTR (BioGRID) [PMID 33961781]; MYC (BIND) [PMID 12808131]; MYO10 (BioGRID) [PMID 36861887]; NCK1 (BioGRID) [PMID 31980649, 33961781]; NEDD1 (BioGRID) [PMID 33961781]; NEK1 (BioGRID) [PMID 33961781]; NFRKB (BioGRID) [PMID 33961781]; NMRAL1 (BioGRID) [PMID 31796584]; NMT1 (BioGRID) [PMID 33961781]; NMT2 (IntAct/BioGRID) [PMID 26186194, 28514442, 33961781].
PRPS2 interacts with NOTCH2NLA (IntAct/BioGRID) [PMID 25416956]; NPHP4 (BioGRID) [PMID 33961781]; NR2C2 (BioGRID) [PMID 30463901]; NTAQ1 (IntAct/BioGRID) [PMID 25416956, 31515488]; NUPR1 (BioGRID) [PMID 32780723]; PAK1 (IntAct/BioGRID) [PMID 31980649]; PAPSS1 (BioGRID) [PMID 33961781]; PAPSS2 (BioGRID) [PMID 33961781]; PARP1 (BioGRID) [PMID 35013556, 35271311]; PCNT (BioGRID) [PMID 33961781]; PDS5B (BioGRID) [PMID 33961781]; PDXDC1 (BioGRID) [PMID 33961781]; PEAK1 (BioGRID) [PMID 33961781]; PEX6 (BioGRID) [PMID 33961781]; PHLPP1 (BioGRID) [PMID 33961781]; PIP5K1A (BioGRID) [PMID 33961781]; PKN3 (BioGRID) [PMID 33961781]; PKP2 (BioGRID) [PMID 33961781]; PLEKHA4 (BioGRID) [PMID 31091453]; PMS1 (BioGRID) [PMID 33961781]; POGZ (BioGRID) [PMID 33961781]; POLD1 (BioGRID) [PMID 33961781]; POLR3A (BioGRID) [PMID 33961781]; PPAT (BioGRID) [PMID 26344197]; PPP1R13B (BioGRID) [PMID 33961781].
PRPS2 interacts with PRIM1 (BioGRID) [PMID 33961781]; PRIM2 (IntAct/BioGRID) [PMID 26186194, 28514442, 33961781]; PRKAA2 (BioGRID) [PMID 24981860]; PRKCA (IntAct/BioGRID) [PMID 31980649]; PRKCE (IntAct/BioGRID) [PMID 31980649]; PRKCG (IntAct/BioGRID) [PMID 31980649]; PRKD1 (IntAct/BioGRID) [PMID 31980649]; PRP4K (BioGRID) [PMID 35271311]; PRPS1 (IntAct/BioGRID) [PMID 22939629, 25416956, 25910212, 26186194, 26496610, 28514442 and 3 more]; PRPS1L1 (BioGRID) [PMID 33961781]; PRPSAP1 (IntAct/BioGRID/HPRD) [PMID 9366267, 25416956, 26186194, 26344197, 28514442, 32296183 and 1 more]; PRPSAP2 (IntAct/BioGRID) [PMID 26186194, 26344197, 28514442, 32296183, 33961781]; PSMD4 (IntAct) [PMID 25036637]; PTPN12 (IntAct/BioGRID) [PMID 31980649]; PUS7L (BioGRID) [PMID 33961781]; PUSL1 (BioGRID) [PMID 33961781]; PXN (IntAct/BioGRID) [PMID 31980649]; RAB5A (IntAct/BioGRID) [PMID 31980649]; RAC1 (IntAct/BioGRID) [PMID 31980649]; RAD21 (BioGRID) [PMID 33961781]; RASA1 (IntAct/BioGRID) [PMID 31980649]; RIN3 (BioGRID) [PMID 32552912]; RMC1 (BioGRID) [PMID 22939629]; RNF11 (IntAct) [PMID 32814053]; RTEL1 (BioGRID) [PMID 33961781].
PRPS2 interacts with SALL2 (BioGRID) [PMID 33961781]; SBDS (BioGRID) [PMID 26344197]; SBF1 (BioGRID) [PMID 33961781]; SETD1A (BioGRID) [PMID 33961781]; SF3A1 (BioGRID) [PMID 33961781]; SF3A2 (BioGRID) [PMID 33961781]; SF3A3 (BioGRID) [PMID 33961781]; SGTA (IntAct) [PMID 25036637]; SH2B2 (BioGRID) [PMID 33961781]; SH2D3C (IntAct/BioGRID) [PMID 31980649]; SH3BGRL (IntAct/BioGRID) [PMID 31980649]; SHMT1 (BioGRID) [PMID 33961781]; SKA3 (BioGRID) [PMID 33961781]; SKAP2 (BioGRID) [PMID 33961781]; SMC2 (BioGRID) [PMID 33961781]; SMCHD1 (BioGRID) [PMID 33961781]; SMG8 (BioGRID) [PMID 33961781]; SMYD2 (IntAct/BioGRID) [PMID 24981860]; SNAPC4 (BioGRID) [PMID 33961781]; SND1 (BioGRID) [PMID 33961781]; SNRPB (BioGRID) [PMID 35271311]; SNX27 (BioGRID) [PMID 34315543]; SOCS1 (IntAct/BioGRID) [PMID 31980649]; SPRTN (BioGRID) [PMID 33567341]; SRGAP1 (BioGRID) [PMID 33961781].
PRPS2 interacts with SRGAP2 (BioGRID) [PMID 33961781]; SYAP1 (BioGRID) [PMID 33961781]; TAB2 (BioGRID) [PMID 33961781]; TAF4B (BioGRID) [PMID 33961781]; TASOR (BioGRID) [PMID 33961781]; TBC1D2B (BioGRID) [PMID 33961781]; TCTN1 (IntAct/BioGRID) [PMID 26638075]; TFPT (BioGRID) [PMID 33961781]; TIPARP (BioGRID) [PMID 35439318]; TOP1 (BioGRID) [PMID 35271311]; TPT1 (BioGRID) [PMID 28846114]; TRIM67 (BioGRID) [PMID 36215168]; TRIM7 (BioGRID) [PMID 33961781]; TROAP (BioGRID) [PMID 33961781]; TRUB1 (BioGRID) [PMID 33961781]; TTR (IntAct) [PMID 32814053]; UBXN1 (BioGRID) [PMID 26389662]; URI1 (BioGRID) [PMID 33961781]; USP14 (BioGRID) [PMID 30425250]; USP4 (BioGRID) [PMID 33961781]; UTP11 (BioGRID) [PMID 33961781]; VAV1 (IntAct/BioGRID) [PMID 31980649]; VWA5A (BioGRID) [PMID 33961781]; WDR76 (BioGRID) [PMID 33961781]; WFS1 (IntAct) [PMID 32814053].
PRPS2 interacts with YEATS2 (BioGRID) [PMID 33961781]; YWHAE (BioGRID) [PMID 23472066]; YY1AP1 (BioGRID) [PMID 33961781]; ZBTB33 (BioGRID) [PMID 33961781]; ZFP36L2 (BioGRID) [PMID 29449217]; ZNF518A (BioGRID) [PMID 33961781]; ZNF592 (BioGRID) [PMID 33961781]; ZNHIT6 (BioGRID) [PMID 33961781]; ZRANB1 (BioGRID) [PMID 35944360]; ZZZ3 (BioGRID) [PMID 33961781].